Organism: Homo sapiens
Source: Harmonizome dataset HMDB Metabolites of Enzymes
Set type: metabolite
Association: protein-metabolite associations by manual literature curation
Measurement: association by literature curation

Genes (34):
- APOA1 (apolipoprotein A1)
- APOA4 (apolipoprotein A4)
- APOA5 (apolipoprotein A5)
- APOB (apolipoprotein B)
- APOC3 (apolipoprotein C3)
- APOE (apolipoprotein E)
- CD36 (CD36 molecule (CD36 blood group))
- CEL (carboxyl ester lipase)
- CES1 (carboxylesterase 1)
- CETP (cholesteryl ester transfer protein)
- CPT1A (carnitine palmitoyltransferase 1A)
- CPT1B (carnitine palmitoyltransferase 1B)
- CPT2 (carnitine palmitoyltransferase 2)
- DGAT1 (diacylglycerol O-acyltransferase 1)
- DGAT2 (diacylglycerol O-acyltransferase 2)
- LIPA (lipase A, lysosomal acid type)
- LIPC (lipase C, hepatic type)
- LIPE (lipase E, hormone sensitive type)
- LIPF (lipase F, gastric type)
- LIPG (lipase G, endothelial type)
- LPL (lipoprotein lipase)
- MGLL (monoglyceride lipase)
- MOGAT1 (monoacylglycerol O-acyltransferase 1)
- MOGAT2 (monoacylglycerol O-acyltransferase 2)
- MOGAT3 (monoacylglycerol O-acyltransferase 3)
- MTTP (microsomal triglyceride transfer protein)
- P4HB (prolyl 4-hydroxylase subunit beta)
- PLB1 (phospholipase B1)
- PNLIP (pancreatic lipase)
- PNLIPRP1 (pancreatic lipase related protein 1)
- PNLIPRP2 (pancreatic lipase related protein 2 (gene/pseudogene))
- PNPLA3 (patatin like domain 3, 1-acylglycerol-3-phosphate O-acyltransferase)
- PNPLA4 (patatin like domain 4, phospholipase and triacylglycerol lipase)
- SLC27A1 (solute carrier family 27 member 1)

Gene set: TG(24:0/22:5(7Z,10Z,13Z,16Z,19Z)/22:2(13Z,16Z))
Link: http://www.hmdb.ca/metabolites/HMDB47667
